Organism: Homo sapiens
Source: miEAA, GO Annotations indirect mature

microRNAs (36):
hsa-miR-1343-3p, hsa-miR-3177-5p, hsa-miR-6867-5p, hsa-miR-4802-5p, hsa-miR-6817-3p, hsa-miR-670-3p, hsa-miR-6818-3p, hsa-miR-6783-3p, hsa-miR-5088-5p, hsa-miR-8073, hsa-miR-122-5p, hsa-miR-4705, hsa-miR-9-5p, hsa-miR-504-3p, hsa-miR-593-3p, hsa-miR-933, hsa-miR-6873-3p, hsa-miR-7152-5p, hsa-miR-3074-5p, hsa-miR-1251-3p, hsa-miR-3130-3p, hsa-miR-4446-3p, hsa-miR-24-3p, hsa-miR-1238-3p, hsa-miR-6895-3p,
hsa-miR-4753-3p, hsa-miR-767-5p, hsa-miR-3158-3p, hsa-miR-31-3p, hsa-miR-4284, hsa-miR-4693-5p, hsa-miR-7110-3p, hsa-miR-149-5p, hsa-miR-574-5p, hsa-miR-221-5p, hsa-miR-6514-5p

microRNA set: postsynaptic specialization membrane (GO:0099634)
